Organism: Homo sapiens
Source: miEAA, miRPathDB GO Biological process mature

microRNAs (6):
hsa-miR-199a-5p, hsa-miR-429, hsa-miR-378a-3p, hsa-miR-3201, hsa-miR-200c-3p, hsa-miR-4791

microRNA set: negative regulation of potassium ion transmembrane transporter activity
